Disease: Focal palmoplantar keratoderma with joint keratoses
Species: Homo sapiens
Database: Orphanet rare diseases and associated genes
Description: A rare, genetic, isolated palmoplantar keratoderma characterized by focal hyperkeratotic lesions affecting the pressure- and mechanical trauma-bearing areas of the palms and soles, as well as hyperkeratotic plaques involving joints, including knees, elbows, ankles and dorsa of interphalangeal joints.
Identifier: ORPHA:370002
Parent terms: is a Isolated focal palmoplantar keratoderma

Associated genes (1):
- DSG1 (desmoglein 1): disease-causing germline mutation(s), PMID:16484817
